quaternary ammonium group transport
Escherichia coli K-12, Gene Ontology annotations

The directed movement into, out of or within a cell, or between cells, by means of some agent such as a transporter or pore of quaternary ammonium compounds, any compound that can be regarded as derived from ammonium hydroxide or an ammonium salt by replacement of all four hydrogen atoms of the NH4+ ion by organic groups.

Identifier: GO:0015697
Synonyms: quaternary amine transport; quaternary ammonium compound transport
Parent terms: is a nitrogen compound transport
Child terms with annotated genes: amino-acid betaine transport (12)
Aspect: biological process
Evidence codes: IEA electronic annotation

Genes annotated directly (2):
- afuC (ABC transporter ATP-binding protein AfuC): involved in, IEA
- yehX (glycine betaine ABC transporter ATP binding subunit YehX): involved in, IEA

Further genes annotated to more specific terms (11):
caiT, emrE, mdtI, mdtJ, osmF, proP, proV, proW, proX, yehW, yehY
